Organism: Macaca mulatta
Source: Gene Ontology annotations
Aspect: molecular function
Evidence codes: IEA electronic annotation

Genes annotated directly (2):
- GUCA1A: enables, IEA
- GUCA1C: enables, IEA

Further genes annotated to more specific terms (6):
- A0A5F8AJB8
- GUCA1B
- GUCA2A
- GUCA2B
- NCS1 (neuronal calcium sensor 1)
- NHERF4 (NHERF family PDZ scaffold protein 4)

GO term: guanylate cyclase regulator activity
Modulates the activity of guanylate cyclase.
Identifier: GO:0030249
Parent terms: is a cyclase regulator activity
Child terms with annotated genes: guanylate cyclase activator activity (7); guanylate cyclase inhibitor activity (1)
